Organism: Homo sapiens
Source: Gene Ontology annotations
Aspect: molecular function
Evidence codes: EXP inferred from experiment; IBA biological aspect of ancestor; IDA direct assay; IEA electronic annotation; TAS traceable author statement

Genes annotated directly (2):
- DUT (deoxyuridine triphosphatase): enables, EXP PMID:17880943; IDA PMID:8631816; TAS PMID:8631816; EXP PMID:8805593; 2 more
- Q6ZN92: enables, IBA

GO term: dUTP diphosphatase activity
Catalysis of the reaction: dUTP + H2O = dUMP + H+ + diphosphate.
Identifier: GO:0004170
Synonyms: dUTP pyrophosphatase activity
Parent terms: is a nucleoside triphosphate diphosphatase activity
